Organism: Homo sapiens
Source: Probes & Drugs

Targets (4):
- OPRD1 (opioid receptor delta 1): cellular pActivity 4.84
- OPRK1 (opioid receptor kappa 1): cellular pActivity 5.02
- OPRL1 (opioid related nociceptin receptor 1): cellular pActivity 6.87
- OPRM1 (opioid receptor mu 1): cellular pActivity 5.34

Compound: PD179481
